Kinase: MAP3K3 (mitogen-activated protein kinase kinase kinase 3)
Organism: Homo sapiens
Source: KEA3, mentha library
Content: binding partners from mentha

Interacting proteins (195):
PPP1CC, BIRC2, CALM3, SUGT1, HSP90AB1, MAP2K5, SPTBN1, ST13, CCAR2, MAPK3, PFDN1, PPP2R1B, CCT6A, SMURF1, BAG2, LONP1, MYO1B, HSPA2, DNAJC7, YWHAB, MCC, BAG5, NEDD4, CAPZA1, STUB1,
PRKACA, ALK, HSP90AA1, IQGAP1, XPOT, CCT7, CPVL, MARS1, DDB1, NBR1, ACTG1, RAI14, SMARCC2, CHUK, TCP1, MYLK2, MAP3K7, IARS1, UACA, XPO1, PYGM, SEC16A, MPRIP, H4C16, RPL23,
MAP3K2, TUBB, HSPA6, VCP, YWHAZ, SCO2, HNRNPH1, PFDN5, UBL4A, CNOT9, EPPK1, CAD, VBP1, MARK2, TUBA1C, EEF1A2, PPP1CA, SCRIB, ZBTB16, LYN, PFDN6, GNAI2, TIMM50, DLG1, HSPA4,
TRAF7, PFKL, MYH10, PDRG1, ACTN4, MYO1C, IP6K3, BRCA1, PPP1R12A, HAX1, TUBB3, AKAP8L, HSPA9, YWHAE, IQGAP2, FLNA, SQSTM1, SCIN, MAP3K3, PHGDH, GNB1, NUDC, TUBB6, GLRX3, S100A7,
HSPA8, HSPA1L, MTOR, GAB1, PPP2R1A, MAPK1, CORO1C, DNAJB1, URI1, CCT8, RPS27A, IKBKG, TMOD3, YWHAH, RPAP3, DNAJB4, PRKDC, SLC25A6, GAPDH, CFL2, LIMA1, CDC37, CCT2, SPAG9, RPS16,
GTF2I, MYO1A, FUS, VIM, TRAF6, PPP2R5A, YWHAG, PFDN4, UBB, YWHAQ, MYH9, KIFC3, TUBB2B, CLTC, UBA52, PIH1D1, HSPA1A, TUBB4A, SLC25A5, C1QBP, IKBKB, MAP2K3, DNAJA3, PPP2R5D, NEDD4L,
AIFM1, LGALS7B, IRAK1, CCT4, PPP2CA, EGFR, VWF, FASN, TUBA3D, MATR3, MAP2K4, TOM1L1, DBN1, PLOD1, GNAI3, MYO6, ATP5F1A, CCT5, UXT, RPS27L, RUVBL1, MYL6, CAPZB, SPTAN1, TFG,
MYL12A, MBP, MYO1D, COPS5, PFDN2, S100A8, RNF126, RPS27, MAP2K7, TUBA1A, XIAP, GNB2, DNAJA1, HSPA5, CCT3, PKM, RUVBL2, ST13P4, CBY1, RIPK1
